Kartagener syndrome
Drosophila melanogaster, Alliance of Genome Resources disease annotations

A primary ciliary dyskinesia that is characterized by sinusitis, bronchiectasis and situs inversus with dextrocardia resulting from dysfunction of the cilia during embryologic development.

Identifier: DOID:0050144
Synonyms: dextrocardia, bronchiectasis, and sinusitis; immotile cilia syndrome, Kartagener type; Kartagener's syndrome; Kartagener's Triad; Kartageners syndrome; Kartageners triad
Parent terms: is a Respiratory System Abnormalities; is a primary ciliary dyskinesia; is a bronchiectasis; is a dextrocardia
Evidence codes: IEA electronic annotation

Associated genes (16):
- CG7568 (uncharacterized protein): implicated via orthology, IEA based on Daw1 (Mmu)
- CG10859 (uncharacterized protein): implicated via orthology, IEA based on Dnai2 (Mmu)
- Dhc1 (Dynein heavy chain 1): implicated via orthology, IEA based on Dnah5 (Mmu); IEA based on DNAH5 (Hsa)
- CG9313 (uncharacterized protein): implicated via orthology, IEA based on DNAI1 (Hsa); IEA based on Dnai1 (Mmu)
- CG1571 (uncharacterized protein): implicated via orthology, IEA based on Dnai2 (Mmu)
- AP-1-2beta (Adaptor Protein complex 1/2, beta subunit): implicated via orthology, IEA based on Ap1b1 (Mmu)
- Dnai2 (dynein, axonemal, intermediate chain 2): implicated via orthology, IEA based on Dnai2 (Mmu)
- sli (slit): implicated via orthology, IEA based on Slit2 (Mmu)
- gudu (gudu): implicated via orthology, IEA based on Odad2 (Mmu)
- CG10958 (uncharacterized protein): implicated via orthology, IEA based on Drc1 (Mmu)
- Dhc93AB (Dynein heavy chain at 93AB): implicated via orthology, IEA based on Dnah11 (Mmu)
- Ccdc39 (Coiled-coil domain containing protein 39): implicated via orthology, IEA based on Ccdc39 (Mmu)
- CG3339 (uncharacterized protein): implicated via orthology, IEA based on DNAH11 (Hsa)
- kl-3 (male fertility factor kl3): implicated via orthology, IEA based on Dnah5 (Mmu); IEA based on DNAH5 (Hsa)
- CCDC151 (Coiled-coil domain containing protein 151): implicated via orthology, IEA based on Odad3 (Mmu)
- Dnaaf3 (Dynein axonemal assembly factor 3): implicated via orthology, IEA based on Dnaaf3 (Mmu)
